Organism: Homo sapiens
Source: ChEA3 tissue library, pancreas
Content: genes co-expressed with the factor in samples of this tissue

Co-expressed genes (300):
CLASRP, KMT2B, AC093838.4, RDH13, RP11-274B21.3, HGS, ZNF707, BICRA, PRKD2, D2HGDH, DHX34, PROSER3, FZR1, AGAP3, TBC1D17, ZMIZ2, MROH1, CAPN10, KMT5C, DUS1L, TRIP10, LIME1, SLC12A9, MAP2K7, ATG4B,
LZTS2, ZNF205, RHBDF2, UBALD1, REXO1, ZGPAT, IRF3, SYMPK, ANKS3, CNKSR1, CC2D1A, DCAF15, PNKP, MNT, BRAT1, RHOT2, PPP1R12C, RABEP2, CIAO3, TRIM11, INTS11, KCNN4, UCKL1, TSNARE1, KIFC2,
ADCK5, CEP131, SPDYE3, FBXL6, PTK6, XAB2, DTX2P1, MTA1, DOCK6, RAB40C, PLEKHH3, CCDC57, MED25, ZNF316, FLYWCH1, DMWD, C1orf159, SH2D3A, PNPLA2, OGFR, ZBTB7A, ZSWIM4, PIDD1, SLC27A1, MRI1,
STK25, TMEM44, POLM, PRR12, CSNK1E, ZNF517, SELENOO, DGKQ, TMEM259, SH2B1, ANO9, CDK18, ZNF276, NUMBL, SIRT7, LRRC14, NPEPL1, PLEKHM1P1, TRABD, MED15, ARFGAP1, GLI4, SPDYE10, FCSK, E4F1,
STK11, ANKRD11, DGAT1, HDAC10, RP11-291L22.9, GRK2, RTEL1-TNFRSF6B, APBA3, PACS2, FBXL8, RFNG, WASH6P, PRKRIP1, RP11-274B21.4, FAAP100, WDR90, YJU2B, HSF1, ANAPC2, RECQL5, TAFAZZIN, IDUA, COG7, CAPN15, GGA1,
MAU2, CPSF1, WASH7P, SULT1A3, TMC4, ANKMY1, CSNK1G2, SPDYE5, ENGASE, BICDL2, DENND6B, MIGA2, WASH2P, CTC-250P20.2, CCDC9, CLK2, DDX51, LY6G5B, SPPL2B, EML3, PICK1, MICALL2, NFATC2IP, PDLIM7, ANGPTL8,
CCDC142, COQ8B, STX4, POLRMT, TMEM198B, MAN2C1, ARHGEF1, STAG3L3, SIRT6, PPP1R16A, SPDYE1, ZNF444, MGRN1, ZNF500, ZFTRAF1, FHIP2B, SLC26A6, INPP5E, PHKG2, LCAT, TRMT1, ELMO3, RRN3P3, MIB2, TBC1D10B,
TEPSIN, SF3A2, SNRNP70, LLGL2, GATD1, EPS8L2, LPIN3, SPATA20, BRF1, VPS9D1, ARRDC1, PRICKLE3, TMEM86B, DENND4B, ABCC10, USP36, PRSS22, TRPM4, GDPD3, CBLC, NRBP2, RNF207, PLXNA3, MT-ND4, GSDMB,
SPDYE16, PKD1P6, SLC23A3, BTBD2, TEAD3, CACTIN, CACNB3, ZNF513, AXIN1, EPS8L1, ZBTB12BP, UNKL, ZNF526, MTG2, ZNF335, PPP1R13L, KAT2A, ZNF213, AGAP6, MAPK8IP3, CENPT, RP11-252A24.2, CCHCR1, RP11-274B21.12, TRMT2A,
RNF126, RHBDF1, SBF1, PHYKPL, ANKRD13D, ZDHHC8, MLPH, SLC8B1, THBS3, ZNF692, STRN4, NPIPB5, HSH2D, PRR5, FBXO46, CDK10, ZNF579, FCHSD1, ZNF865, PI4KAP2, SPSB3, NPIPA1, MIER2, LTBR, TRIM56,
MZF1, SIGIRR, CICP14, DMPK, SHFL, NUP62, ZNF785, ERF, CRTC2, PIGQ, SHROOM1, FASTK, SBNO2, NELFA, GET4, TSC2, MNMIP1, AGAP4, FAM156B, RP11-206L10.2, FHOD1, LENG8, KCNK6, HDAC7, SIN3B,
TUBGCP6, MIIP, CDK5RAP3, PLD2, SEMA4C, DNASE1, AGAP9, GIGYF1, TELO2, TRPV1, FP325331.1, TOP3B, RFX1, AHSA2P, SAMD10, PFKL, ABHD17A, ZNF783, SLC68A2P, AKAP17A, OSBPL7, POU5F1, SNAPC4, SLC75A1, DPRXP4

Transcription factor: GTF2IRD1 (GTF2I repeat domain containing 1)
